Organism: Homo sapiens
Source: DGIdb

Targets (5):
- GNMT (glycine N-methyltransferase): PharmGKB
- ALDH1L1 (aldehyde dehydrogenase 1 family member L1): PharmGKB
- CBS (cystathionine beta-synthase): PharmGKB
- CPS1 (carbamoyl-phosphate synthase 1): PharmGKB
- PSPH (phosphoserine phosphatase): PharmGKB

Compound: METHIONINE
